lipoate synthase activity
Candida tropicalis MYA-3404, Gene Ontology annotations

Catalysis of the reaction: [[Fe-S] cluster scaffold protein carrying a second [4Fe-4S]2+ cluster] + N(6)-octanoyl-L-lysyl-[protein] + 2 oxidized [2Fe-2S]-[ferredoxin] + 2 S-adenosyl-L-methionine + 4 H+ = [[Fe-S] cluster scaffold protein] + N(6)-[(R)-dihydrolipoyl]-L-lysyl-[protein] + 4 Fe3+ + 2 hydrogen sulfide + 2 5'-deoxyadenosine + 2 L-methionine + 2 reduced [2Fe-2S]-[ferredoxin].

Identifier: GO:0016992
Synonyms: lipoic acid synthase
Parent terms: is a sulfurtransferase activity
Aspect: molecular function
Evidence codes: IEA electronic annotation

Genes annotated directly (1):
- LAB5 (putative lipoate synthase): enables, IEA
